# Schistocytosis MP:0000314

Organism: Mus musculus
Source: Enrichr library MGI Mammalian Phenotype Level 4 2024
Set type: genes associated with a phenotype
Resource: http://www.informatics.jax.org/

Genes (11):
- Ank1 (ankyrin 1, erythroid)
- Cd59a (CD59a antigen)
- Hbb (hemoglobin beta chain complex)
- Nckap1l (NCK associated protein 1 like)
- Nfe2l2 (nuclear factor, erythroid derived 2, like 2)
- Pdgfrb (platelet derived growth factor receptor, beta polypeptide)
- Prdx2 (peroxiredoxin 2)
- Prkab1 (protein kinase, AMP-activated, beta 1 non-catalytic subunit)
- Slc20a1 (solute carrier family 20, member 1)
- Spta1 (spectrin alpha, erythrocytic 1)
- Sptb (spectrin beta, erythrocytic)
